Gene set: positive regulation of rna metabolic process
Species: Homo sapiens
Database: Harmonizome dataset GO Biological Process Annotations
Description: Any process that activates or increases the frequency, rate or extent of the chemical reactions and pathways involving RNA. (Gene Ontology, GO_0051254)
Link: http://amigo.geneontology.org/amigo/term/GO:0051254
Set type: biological process
Association: gene-biological process associations from curated gene annotations
Measurement: association by literature curation

Genes (1276):
AAMDC, AATF, ABHD14B, ABLIM1, ABLIM2, ABLIM3, ABRA, ACVR1, ACVR1B, ACVRL1, ADCYAP1, ADIRF, ADRB2, AFAP1L2, AFF1, AGO1, AGO2, AGRN, AGT, AGTR2, AHI1, AHR, AHRR, AICDA, AIRE,
AKIRIN2, AKNA, AKT1, ALX1, ALX4, ALYREF, ANKAR, ANKRD1, ANKRD49, APBB1, APOBEC1, APP, AR, ARF4, ARHGEF11, ARHGEF2, ARID1A, ARID1B, ARID3A, ARID3B, ARID3C, ARID4A, ARID4B, ARID5A, ARMCX3,
ARNT, ARNT2, ARRB1, ASCL1, ASF1A, ASH1L, ASH2L, ASXL1, ASXL2, ATAD2, ATAD2B, ATF1, ATF2, ATF3, ATF4, ATF5, ATF6, ATF6B, ATF7IP, ATMIN, ATOH1, ATRX, ATXN1, ATXN7, ATXN7L3,
AXIN1, BACH1, BAMBI, BARHL1, BARHL2, BARX2, BAZ1B, BCAS3, BCL10, BCL11B, BCL2L12, BCL3, BCL9, BCL9L, BCLAF1, BEX1, BHLHA15, BLM, BLOC1S2, BMAL1, BMAL2, BMP10, BMP15, BMP2, BMP3,
BMP4, BMP5, BMP6, BMP7, BMPR1A, BPTF, BRCA1, BRCA2, BRD4, BRD7, BRDT, BRPF1, BSX, BTG2, BTRC, CALCOCO1, CAMK1, CAMK4, CAMKK2, CAMTA2, CAND1, CAND2, CAPN3, CAPRIN2, CARF,
CASK, CAVIN4, CBFA2T2, CBFA2T3, CBFB, CCDC62, CCN1, CCNA2, CCNB1, CCNC, CCNE1, CCNH, CCNT1, CCNT2, CD28, CD38, CD3D, CD40, CD80, CD86, CDC73, CDH1, CDH13, CDK2, CDK5RAP2,
CDK5RAP3, CDK7, CDK8, CDK9, CDKN1C, CDKN2B, CDON, CDX1, CDX2, CDX4, CEBPA, CEBPB, CEBPD, CEBPE, CEBPG, CEBPZ, CELA1, CELF3, CELF4, CENPK, CEP290, CGA, CHD1, CHD6, CHD8,
CHEK1, CHEK2, CHP2, CHUK, CHURC1, CHURC1-FNTB, CIITA, CITED1, CITED2, CITED4, CKAP2, CLOCK, CNBP, CNOT1, CNOT7, CNOT8, COL1A1, COPS5, CPEB3, CREB1, CREB3, CREB3L1, CREB3L2, CREB3L3, CREB3L4,
CREB5, CREBBP, CREBL2, CREM, CRIPTO, CRLF3, CRTC1, CRTC2, CRTC3, CRX, CSF3, CSRNP1, CSRNP2, CSRNP3, CSRP3, CTBP2, CTCF, CTCFL, CTDP1, CTNNB1, CTR9, CUX1, CXCL10, CXXC1, CYTL1,
DAB2, DAB2IP, DAZAP1, DBP, DCAF6, DDIT3, DDN, DDX17, DDX39B, DDX3X, DDX41, DDX5, DEAF1, DHX33, DHX36, DICER1, DLL1, DLX2, DLX3, DLX5, DMRT1, DNAJC2, DNM2, DRD2, DRD3,
DVL1, DVL2, DVL3, DYRK1B, E2F1, E2F3, E2F4, E2F5, E2F7, E2F8, EAF2, EAPP, EBF1, EBF2, EBF3, EDF1, EDN1, EGF, EGFR, EGR1, EGR2, EHF, EIF2A, EIF2AK3, ELF1,
ELF2, ELF3, ELF4, ELF5, ELK1, ELK3, ELL, ELL3, ELOA, ELOB, ELOC, EN1, EN2, ENY2, EOMES, EP300, EPAS1, EPC1, EPCAM, EPO, ERBB2, ERBB4, ERCC2, ERCC3, ERCC6,
ERN1, ESR1, ESRRA, ESRRB, ESRRG, ETS1, ETS2, ETV1, ETV2, ETV4, ETV5, ETV6, EVX1, EYA1, F2R, F2RL1, FADD, FAM170A, FBXW11, FEV, FEZF1, FEZF2, FGF1, FGF10, FGF2,
FGF23, FGF4, FGFR2, FHL2, FHL5, FHOD1, FLCN, FLI1, FOS, FOSL1, FOXA1, FOXA2, FOXA3, FOXC1, FOXC2, FOXD1, FOXD3, FOXE1, FOXF1, FOXF2, FOXH1, FOXI1, FOXJ1, FOXJ2, FOXK1,
FOXK2, FOXL2, FOXM1, FOXN4, FOXO1, FOXO3, FOXO4, FOXP3, FSHB, FSTL3, FUBP1, FUBP3, FZD1, FZD2, FZD4, FZD5, FZD7, FZD8, GABPA, GABPB1, GABPB2, GAL, GALR1, GALR2, GALR3,
GATA1, GATA2, GATA3, GATA4, GATA5, GATA6, GCG, GCM1, GDF2, GDF6, GDF7, GDNF, GLI1, GLI2, GLI3, GLIS1, GLIS2, GLIS3, GLMP, GNL3, GPBP1, GPBP1L1, GPER1, GREM1, GRHL1,
GRHL2, GRHL3, GRIN1, GRIP1, GSK3A, GSK3B, GSX1, GTF2A2, GTF2F1, GTF2F2, GTF2H1, GTF2H3, GTF2H4, GTPBP1, H2AZ1, HAND1, HAND2, HAS3, HAX1, HCFC1, HDAC1, HDAC2, HDAC3, HDAC4, HDAC5,
HDGFL1, HEATR1, HELT, HELZ2, HES1, HES3, HES5, HEXB, HEY1, HEY2, HEYL, HGF, HHEX, HIF1A, HINFP, HIPK2, HIVEP3, HJV, HMBOX1, HMGA1, HMGA2, HMGB1, HMGB2, HMGN1, HMGN5,
HMX2, HNF1A, HNF1B, HNF4A, HNF4G, HNRNPAB, HNRNPD, HNRNPK, HNRNPLL, HOXA1, HOXA10, HOXA11, HOXA13, HOXA2, HOXA5, HOXA7, HOXB1, HOXB4, HOXB5, HOXB9, HOXC11, HOXC13, HOXD10, HOXD13, HOXD8,
HOXD9, HPN, HRAS, HSF1, HSF2, HSF4, HSPA5, HSPA8, HYAL2, ICE1, ICE2, ID2, ID4, IFI16, IFNB1, IFNG, IFNL1, IFT74, IGBP1, IGF1, IGF2, IHH, IKBKB, IKBKG, IKZF1,
IKZF2, IKZF4, IL10, IL11, IL17A, IL17F, IL1A, IL1B, IL2, IL23A, IL25, IL26, IL31RA, IL33, IL4, IL5, IL6, ILF2, ILF3, ILK, ING1, ING2, ING5, INHBA, INO80,
INPP5K, INSIG1, INSIG2, IRAK1, IRF1, IRF2, IRF2BPL, IRF4, IRF5, IRF6, IRF7, IRF8, ISL1, ITGA6, ITGA8, ITGB1BP1, JADE1, JAG1, JAK2, JAK3, JUN, JUNB, JUND, JUP, KAT2A,
KAT2B, KAT5, KAT6A, KAT6B, KAT8, KDM1A, KDM3A, KDM5A, KDM6B, KDM7A, KDM8, KLF1, KLF12, KLF13, KLF15, KLF2, KLF4, KLF5, KLF6, KLF7, KMT2A, KMT2B, KMT2D, KMT2E, KPNA6,
LBH, LDB1, LDB2, LEF1, LEO1, LGR4, LHX1, LHX2, LHX3, LHX5, LIF, LILRB1, LMNTD2, LMO1, LMO2, LMO4, LMX1B, LPIN1, LPIN2, LPIN3, LRP5, LRP6, LUM, LYL1, MAD2L2,
MAF, MAFA, MAFB, MAGED1, MAML1, MAML2, MAML3, MAMSTR, MAP2K1, MAP2K3, MAP2K5, MAP3K2, MAPK1, MAPK14, MAPK3, MAPK7, MAPK9, MAPRE3, MAVS, MAZ, MBTPS2, MC1R, MCF2L, MCIDAS, MDFIC,
MDK, MECOM, MECP2, MED1, MED10, MED12, MED12L, MED13, MED14, MED16, MED17, MED21, MED24, MED25, MED30, MED4, MED6, MEF2A, MEF2C, MEF2D, MEIS1, MEIS2, MEIS3, MEN1, MEOX1,
MEOX2, MESP1, MESP2, MET, MICAL2, MITF, MIXL1, MKX, MLLT10, MLLT11, MLXIPL, MMS19, MNAT1, MORF4L2, MOSPD1, MRPL12, MRTFA, MRTFB, MSGN1, MSTN, MSX1, MT3, MTA2, MTF1, MTF2,
MTOR, MUC1, MYB, MYBL1, MYBL2, MYC, MYCN, MYDGF, MYF5, MYF6, MYO6, MYOCD, MYOD1, MYOG, MYRF, MYSM1, MZF1, NAA15, NAA16, NAMPT, NANOG, NANOS1, NANOS2, NANOS3, NAT14,
NCBP1, NCBP2, NCK1, NCK2, NCOA1, NCOA2, NCOA3, NCOA4, NCOA6, NCOA7, NDP, NEK4, NELFA, NELFB, NELFCD, NELFE, NEUROD1, NEUROD2, NEUROD6, NEUROG1, NEUROG2, NEUROG3, NFAT5, NFATC1, NFATC2,
NFATC2IP, NFATC3, NFATC4, NFE2, NFE2L1, NFE2L2, NFIA, NFIB, NFIC, NFIX, NFKB1, NFKB2, NFKBIA, NFYA, NFYB, NFYC, NHLH1, NHLH2, NIF3L1, NIPBL, NKX2-1, NKX2-2, NKX2-3, NKX2-5, NKX2-8,
NKX3-1, NKX6-1, NLRC5, NOBOX, NOD2, NODAL, NOG, NOL11, NOS1, NOTCH1, NOTCH4, NPAS2, NPAS3, NPAS4, NPAT, NPNT, NR1D1, NR1D2, NR1H2, NR1H3, NR1H4, NR1I2, NR1I3, NR2C2, NR2E1,
NR2E3, NR2F1, NR2F2, NR3C1, NR4A1, NR4A2, NR4A3, NR5A1, NR5A2, NR6A1, NRF1, NRIP1, NRL, NSD1, NTF3, NUCLEOLIN, NUFIP1, NUP62, OBI1, OGT, ONECUT1, ONECUT2, ONECUT3, OSM, OSR1,
OSR2, OTX1, OTX2, OVOL2, P2RY1, PABPC1, PADI2, PAF1, PARK7, PARP1, PATZ1, PAX1, PAX2, PAX3, PAX5, PAX6, PAX7, PAX8, PAX9, PAXBP1, PAXIP1, PBX1, PBX2, PBX4, PCBD1,
PCBD2, PCID2, PDGFB, PDX1, PELP1, PER1, PF4, PFN1, PGR, PHB1, PHF2, PHF5A, PHF8, PHIP, PHOX2A, PHOX2B, PIAS1, PIAS2, PICALM, PID1, PIK3R1, PIK3R2, PIM2, PITX1, PITX2,
PITX3, PKD1, PKD2, PKNOX1, PLA2G1B, PLAC8, PLAG1, PLAGL1, PLAGL2, PLCB1, PLSCR1, PNPT1, POLR2A, POLR2B, POLR2C, POLR2D, POLR2E, POLR2F, POLR2G, POLR2H, POLR2I, POLR2J, POLR2K, POLR2L, POMC,
POU1F1, POU2F1, POU2F2, POU2F3, POU3F1, POU3F2, POU3F3, POU4F1, POU4F2, POU4F3, POU5F1, PPARA, PPARD, PPARG, PPARGC1A, PPARGC1B, PPM1A, PPP1R12A, PPP1R15A, PPP3CA, PPP3CB, PPP3R1, PPRC1, PRDM16, PRDM9,
PRKD1, PRKD2, PRKDC, PRKN, PRMT2, PROP1, PROX1, PRPF19, PRPF6, PSEN1, PSMC5, PSMD9, PSRC1, PTF1A, PTGES2, PTH, PUS1, PYGO1, RAI1, RAN, RARA, RARB, RARG, RASL11A, RAX,
RB1, RBL1, RBM15, RBM20, RBM22, RBMX, RBMXL1, RBPJ, RBPJL, REL, RELA, RELB, REST, RET, RFC1, RFX3, RFX4, RFX6, RFXANK, RFXAP, RGCC, RGMB, RHOG, RHOQ, RIGI,
RIPK1, RIPK2, RLF, RNASEL, RNF10, RNF111, RNF14, RNF187, RNF20, RNF4, RNF6, ROR2, RORA, RORC, RPRD1B, RPS27A, RPS6KA1, RPS6KA3, RPS6KA4, RPS6KA5, RPTOR, RREB1, RRN3, RSF1, RTF1,
RTRAF, RUNX1, RUNX2, RUVBL2, RXRA, RXRB, RXRG, S1PR1, SAFB, SALL1, SALL4, SATB2, SBNO2, SCAP, SCX, SEC14L2, SENP1, SENP2, SERPINE1, SERPINF2, SERTAD1, SERTAD2, SERTAD3, SETD3, SETSIP,
SETX, SF3B4, SFRP1, SFRP2, SHH, SHOX2, SIN3A, SIRT1, SIRT2, SIRT7, SIX1, SIX2, SIX3, SIX4, SIX6, SKAP1, SKI, SKIC8, SLC11A1, SLC30A9, SLC39A5, SLC40A1, SLC9A1, SMAD1, SMAD2,
SMAD3, SMAD4, SMAD5, SMAD7, SMAD9, SMARCA1, SMARCA2, SMARCA4, SMARCAD1, SMARCB1, SMARCC1, SMARCC2, SMARCD1, SMARCD3, SMO, SMYD3, SNAI1, SNRNP70, SNW1, SOHLH1, SOST, SOX10, SOX11, SOX12, SOX15,
SOX17, SOX18, SOX2, SOX4, SOX5, SOX6, SOX7, SOX8, SOX9, SP1, SP100, SP3, SP7, SPAG8, SPDEF, SPEN, SPI1, SPIC, SQSTM1, SRC, SREBF1, SREBF2, SRF, SRY, SS18,
SS18L1, SSBP3, SSRP1, STAT1, STAT3, STAT4, STAT5A, STAT5B, STAT6, STING1, STK16, SUB1, SUPT16H, SUPT3H, SUPT4H1, SUPT5H, SUPT6H, SUPV3L1, TADA3, TAF1, TAF11, TAF15, TAF1L, TAF2, TAF4,
TAF7, TAF8, TAF9, TAL1, TARDBP, TASP1, TBK1, TBL1X, TBL1XR1, TBP, TBR1, TBX1, TBX19, TBX20, TBX21, TBX3, TBX5, TBX6, TBXT, TCEA1, TCEA2, TCF12, TCF21, TCF3, TCF4,
TCF7L1, TCF7L2, TEAD2, TEAD3, TEF, TERT, TESC, TET1, TET2, TET3, TFAM, TFAP2A, TFAP2B, TFAP2C, TFAP2D, TFAP2E, TFAP4, TFB2M, TFDP1, TFDP2, TFE3, TFEB, TGFB1, TGFB1I1, TGFB3,
TGFBR1, THOC1, THOC5, THRA, THRAP3, THRB, TLR2, TLR3, TLR4, TLR9, TLX1, TNF, TNFRSF1A, TNFSF11, TNFSF8, TNIP1, TNIP2, TNKS, TNNI2, TNRC6B, TNRC6C, TOB1, TOP2A, TOPORS, TOX3,
TP53, TP53BP1, TP53INP1, TP53INP2, TP63, TP73, TRA2B, TRAF6, TRERF1, TRIAP1, TRIM16, TRIM24, TRIM28, TRIP4, TSC2, TTC5, TWIST1, TXK, U2AF2, UBA52, UBB, UBC, UBE3A, UBTF, UHRF1,
USF1, USF2, USP16, USP21, USP22, UTF1, UTP15, VDR, VEGFA, VGLL2, VHL, VSX2, WAC, WBP2, WDR5, WNT1, WNT10B, WNT11, WNT2, WNT3A, WNT4, WNT5A, WNT6, WNT7A, WT1,
WWOX, WWTR1, XBP1, XRCC6, YAF2, YAP1, YBX1, YEATS4, YWHAH, ZBED3, ZBTB16, ZBTB17, ZBTB38, ZC3H8, ZC3HAV1, ZEB1, ZEB2, ZFAT, ZFP36, ZFP36L2, ZFP64, ZFP90, ZFPM1, ZFPM2, ZIC1,
ZIC2, ZIC3, ZKSCAN3, ZMIZ1, ZMIZ2, ZNF148, ZNF268, ZNF281, ZNF287, ZNF292, ZNF326, ZNF384, ZNF398, ZNF423, ZNF462, ZNF496, ZNF516, ZNF639, ZNF711, ZNF746, ZNF750, ZP3, ZPR1, ZSCAN21, ZXDA,
ZXDC
